Dioclea virgata: curated Gene Ontology annotations
Source: UniProt-GOA
Evidence codes: IDA direct assay

carbohydrate binding (molecular function, GO:0030246)
- P58907 (Lectin alpha chain): enables, IDA PMID:10082964
